Organism: Homo sapiens
Source: Harmonizome dataset GO Biological Process Annotations
Set type: biological process
Association: gene-biological process associations from curated gene annotations
Measurement: association by literature curation

Genes (12):
- ASPA (aspartoacylase)
- CXCR4 (C-X-C motif chemokine receptor 4)
- GSX2 (GS homeobox 2)
- HDAC2 (histone deacetylase 2)
- NKX2-2 (NK2 homeobox 2)
- OLIG2 (oligodendrocyte transcription factor 2)
- PPARG (peroxisome proliferator activated receptor gamma)
- SHH (sonic hedgehog signaling molecule)
- TENM4 (teneurin transmembrane protein 4)
- TLR2 (toll like receptor 2)
- TP73 (tumor protein p73)
- ZNF488 (zinc finger protein 488)

Set: positive regulation of oligodendrocyte differentiation
Any process that activates or increases the frequency, rate or extent of oligodendrocyte differentiation. (Gene Ontology, GO_0048714)
Link: http://amigo.geneontology.org/amigo/term/GO:0048714
